dehydropipecolic acid reductase activity
Arabidopsis thaliana, Gene Ontology annotations

Catalysis of the reaction: dehydropipecolic acid + NAD(P)H + H+ = L-pipecolic acid + NAD(P)+.

Identifier: GO:0062046
Parent terms: is a oxidoreductase activity, acting on the CH-NH group of donors, NAD or NADP as acceptor
Aspect: molecular function
Evidence codes: IMP mutant phenotype

Genes annotated directly (1):
- AT5G52810 (NAD(P)-binding Rossmann-fold superfamily protein): enables, IMP PMID:28330936
